microRNA set: wilms tumor downregulated
Species: Homo sapiens
Database: miEAA, Published Diseases mature

microRNAs (149):
hsa-let-7a-5p, hsa-let-7c-5p, hsa-let-7d-5p, hsa-let-7e-5p, hsa-let-7f-2-3p, hsa-let-7f-5p, hsa-let-7g-3p, hsa-let-7g-5p, hsa-let-7i-5p, hsa-miR-101-3p, hsa-miR-103a-3p, hsa-miR-106a-5p, hsa-miR-106b-5p, hsa-miR-1207-3p, hsa-miR-1233-3p, hsa-miR-1247-5p, hsa-miR-1248, hsa-miR-125a-5p, hsa-miR-126-3p, hsa-miR-1263, hsa-miR-1278, hsa-miR-1282, hsa-miR-1288-3p, hsa-miR-129-2-3p, hsa-miR-1291,
hsa-miR-1296-5p, hsa-miR-1305, hsa-miR-130a-3p, hsa-miR-136-5p, hsa-miR-138-2-3p, hsa-miR-140-3p, hsa-miR-141-5p, hsa-miR-144-3p, hsa-miR-144-5p, hsa-miR-148a-3p, hsa-miR-1537-3p, hsa-miR-155-5p, hsa-miR-15a-5p, hsa-miR-16-5p, hsa-miR-17-5p, hsa-miR-181a-5p, hsa-miR-181b-5p, hsa-miR-181c-5p, hsa-miR-182-3p, hsa-miR-182-5p, hsa-miR-183-5p, hsa-miR-18a-5p, hsa-miR-18b-5p, hsa-miR-199b-3p, hsa-miR-200a-5p,
hsa-miR-200b-3p, hsa-miR-200c-3p, hsa-miR-202-5p, hsa-miR-208b-3p, hsa-miR-20a-5p, hsa-miR-20b-5p, hsa-miR-21-5p, hsa-miR-214-5p, hsa-miR-216a-5p, hsa-miR-218-1-3p, hsa-miR-219a-1-3p, hsa-miR-219a-5p, hsa-miR-22-3p, hsa-miR-221-3p, hsa-miR-222-3p, hsa-miR-223-5p, hsa-miR-23a-5p, hsa-miR-24-2-5p, hsa-miR-26a-5p, hsa-miR-26b-5p, hsa-miR-27a-3p, hsa-miR-27b-3p, hsa-miR-29b-2-5p, hsa-miR-29b-3p, hsa-miR-29c-3p,
hsa-miR-301a-3p, hsa-miR-30e-3p, hsa-miR-30e-5p, hsa-miR-32-3p, hsa-miR-32-5p, hsa-miR-326, hsa-miR-330-3p, hsa-miR-335-3p, hsa-miR-335-5p, hsa-miR-345-5p, hsa-miR-34c-3p, hsa-miR-362-3p, hsa-miR-362-5p, hsa-miR-363-3p, hsa-miR-367-5p, hsa-miR-374a-3p, hsa-miR-374a-5p, hsa-miR-374b-5p, hsa-miR-379-5p, hsa-miR-380-5p, hsa-miR-382-5p, hsa-miR-384, hsa-miR-410-3p, hsa-miR-411-5p, hsa-miR-421,
hsa-miR-432-3p, hsa-miR-450b-3p, hsa-miR-454-3p, hsa-miR-492, hsa-miR-495-3p, hsa-miR-496, hsa-miR-497-3p, hsa-miR-513a-3p, hsa-miR-520d-3p, hsa-miR-525-3p, hsa-miR-532-5p, hsa-miR-545-3p, hsa-miR-548a-3p, hsa-miR-548c-3p, hsa-miR-548d-3p, hsa-miR-548f-3p, hsa-miR-548g-3p, hsa-miR-548l, hsa-miR-548o-3p, hsa-miR-548p, hsa-miR-554, hsa-miR-557, hsa-miR-558, hsa-miR-561-3p, hsa-miR-568,
hsa-miR-571, hsa-miR-581, hsa-miR-582-5p, hsa-miR-584-5p, hsa-miR-590-5p, hsa-miR-597-5p, hsa-miR-598-3p, hsa-miR-606, hsa-miR-610, hsa-miR-628-3p, hsa-miR-633, hsa-miR-634, hsa-miR-640, hsa-miR-652-3p, hsa-miR-655-3p, hsa-miR-660-5p, hsa-miR-7-2-3p, hsa-miR-7-5p, hsa-miR-758-3p, hsa-miR-760, hsa-miR-92a-3p, hsa-miR-93-5p, hsa-miR-934, hsa-miR-98-5p
